Organism: Homo sapiens
Source: miEAA, miRBase Seed family mature

microRNAs (1):
hsa-miR-7114-5p

microRNA set: CUGUGGA
